# phosphatidylinositol-5-phosphate binding

Organism: Rattus norvegicus
Source: Gene Ontology annotations
Aspect: molecular function
Evidence codes: IBA biological aspect of ancestor; IDA direct assay; IEA electronic annotation; ISO sequence orthology; ISS sequence or structural similarity

Binding to phosphatidylinositol-5-phosphate, a derivative of phosphatidylinositol in which the inositol ring is phosphorylated at the 5' position.

Genes annotated directly (7):
- Phlda3 (pleckstrin homology-like domain, family A, member 3): enables, ISS; ISO
- Plekha5 (pleckstrin homology domain containing A5): enables, IBA; IEA; ISO
- Veph1 (ventricular zone expressed PH domain-containing 1): enables, IBA
- Pla2g4a (phospholipase A2 group 4A): enables, ISS; ISO
- Snx5 (sorting nexin 5): enables, IDA PMID:16487940
- Snx3 (sorting nexin 3): enables, ISS; ISO
- Jph2 (junctophilin 2): enables, ISS; IEA; ISO

Genes annotated directly: enables, IEA; ISO (5):
- Rubcnl (rubicon like autophagy enhancer)
- Sh3pxd2b (SH3 and PX domains 2B)
- Plcz1 (phospholipase C, zeta 1)
- Sh3pxd2a (SH3 and PX domains 2A)
- Sap30l (SAP30-like)

Genes annotated directly: enables, ISO (10):
- Lancl2 (LanC like glutathione S-transferase 2)
- Sestd1 (SEC14 and spectrin domain containing 1)
- Washc2c (WASH complex subunit 2C)
- Plekhf1 (pleckstrin homology and FYVE domain containing 1)
- Tom1 (target of myb1 membrane trafficking protein)
- Obscn (obscurin, cytoskeletal calmodulin and titin-interacting RhoGEF)
- Snx24 (sorting nexin 24)
- Pla2g4e (phospholipase A2, group IVE)
- Rs1 (retinoschisin 1)
- Wipi2 (WD repeat domain, phosphoinositide interacting 2)

Identifier: GO:0010314
Parent terms: is a anion binding; is a phosphatidylinositol phosphate binding
